regulation of relaxation of cardiac muscle
Canis lupus familiaris, Gene Ontology annotations

Any process that modulates the frequency, rate or extent of relaxation of cardiac muscle.

Identifier: GO:1901897
Parent terms: is a regulation of relaxation of muscle
Regulates: regulates relaxation of cardiac muscle
Child terms with annotated genes: positive regulation of relaxation of cardiac muscle (1)
Aspect: biological process
Evidence codes: IBA biological aspect of ancestor; IEA electronic annotation

Genes annotated directly (2):
- AKAP6 (A-kinase anchoring protein 6): involved in, IBA
- CAMK2G (calcium/calmodulin dependent protein kinase II gamma): involved in, IEA

Further genes annotated to more specific terms (1):
HRC
